Transcription factor: DBX2 (developing brain homeobox 2)
Species: Homo sapiens
Database: ChEA3, Enrichr query co-occurrence library
Content: the 300 genes that most often appear with the factor in gene lists submitted for enrichment analysis

Co-occurring genes (297):
SOX9, PLPPR3, LPAR1, LRIG1, ID4, SLC1A3, S1PR1, NPAS3, EDNRB, BCAN, RFX4, CACNA1A, LHFPL3, NTRK2, PRRX1, SOX11, AQP4, GJB6, EMX2, ACSBG1, CDH19, TRIL, PTN, SOX2, ESRRG,
SLC6A1, GJA1, POU3F2, SOX5, GFAP, CXCL10, NPPC, SERPINB8, BMPR1B, SLC6A11, LHX2, PXDN, PAX6, EPHB1, FAM107A, GFRA1, PPP1R3C, PLPP3, HTRA1, SOX21, PREX2, DLEC1, ATP1A2, SLC6A2, SOX6,
GPC5, PTP4A3, CNTN1, ADCYAP1R1, LGALS12, GLI3, SPON1, SLC1A2, ROBO1, SLC4A4, SLC14A1, TIMP3, NTSR2, PCDHB16, NDRG2, TEAD1, NTM, PRDM16, ATP1B2, MRTFA, NPTX2, CADPS2, FZD9, NELL2, PCDHGB4,
LUZP2, TUBB2B, GLI2, RYR3, EYA2, LRP4, DDAH1, CA2, ALDH1L1, CLDN10, CDH4, FRZB, ZBTB16, WNT7B, INHBB, GABRA2, MSX1, OSER1, LYPD1, TINAGL1, PTPRZ1, SLITRK2, NR2E1, AURKB, POU3F3,
EGR2, CD38, SALL3, GLIS3, THBS4, VSIG2, FZD10, TIMP4, FGFR3, GBX2, BDNF, TBX15, FGFR2, PCDHGA5, EFEMP1, CELSR1, CADM2, MEIS2, ADCY8, MRO, ARHGEF26, SASH1, EYA1, CLDN11, EBF3,
LFNG, RAMP1, LOXL2, PENK, AGXT, PDZRN4, LSAMP, CRTAC1, EN1, GRAMD2B, MAPK4, CYP7B1, ADGRV1, SOX8, TCF7L2, ADGRL3, NR3C2, EGFR, LGALSL, SGK3, SLC7A11, SORCS2, NPTX1, MLC1, MEGF10,
TMEFF2, BMP7, ZIC1, MSX2, LAMA1, KCNJ10, NKAIN4, FAM181B, ANK1, LPL, GRIN2C, RXRG, DDIT4L, PAX7, TNC, PDGFRA, APOE, ASCL1, DIO2, DDR2, NFIA, PADI2, RORA, OLIG2, IL33,
RGS20, SERPINE2, VCAM1, CSPG5, DPYSL2, HEY2, DCC, SORCS3, ALX4, DDX11, SLC7A10, TMEM47, FBN2, FMN2, DPP6, SCRG1, PCDH8, RBFOX1, SFRP2, NXPH1, MEOX2, LIX1, RORB, CDH22, FGFR1,
CLSTN2, ETV4, LMX1A, ECEL1, GATA3, RGMA, CYBRD1, FADS1, TGFB2, NLGN1, FREM2, HOOK2, FABP7, TMEM132E, EPAS1, FEZF2, MAFB, LHX8, DAB1, HOPX, SLIT1, ALDOC, FOXG1, NRXN1, GPR37L1,
B3GAT2, MMD2, GDPD2, LGR5, BTBD17, RUNX1, PLA2G7, IGFBP2, PAX3, PROX1, WIF1, PPP1R1B, DPYSL3, KCNN3, GRIA2, PPP2R2C, TBX3, SLCO1C1, SFRP1, MEIS1, NTN1, WSCD1, CACNA1E, FIBIN, NNAT,
CNTFR, HEPACAM, TENM2, ELOVL2, FOXC1, ROBO2, SDC4, MGST1, CSMD1, SALL1, SRGAP1, ZFPM2, SPRY2, TNS1, GLUL, SCN7A, NFIB, AJAP1, TMEM132C, TTYH1, CPE, COL12A1, ADARB2, NRN1, CACNA2D3,
EGR1, RUNX1T1, AXL, SOX1, FOS, DLK1, FGF14, TRPS1, IGSF11, TMEM178A, ENTREP1, ITM2C, KIF26B, LHX9, SEMA6D, TENM1, ZFHX3, TRPM2, DTNA, SORCS1, HECA, CALN1
